Gene set: uteroglobin
Species: Homo sapiens
Database: Harmonizome dataset GeneRIF Biological Term Annotations
Set type: biological term
Association: gene-biological term associations from literature-supported statements describing functions of genes
Measurement: association by literature curation

Genes (10):
FPR2, IL10, MMP9, MYC, NKX2-1, PTGFR, SCGB1A1, SCGB3A2, SERPINB3, SERPINB4
